Organism: Homo sapiens
Source: ChEA3, GTEx co-expression library
Content: the 300 genes whose expression follows the factor's most closely across GTEx samples

Co-expressed genes (300):
RAPSN, TRIM72, MAFA, SYPL2, JSRP1, SMTNL2, PYGM, PPP1R27, MYOZ1, STAC3, ASB12, TNNT1, TNNI2, MYL1, ANKRD23, CACNG6, DDIT4L, LINC01996, KCNJ11, ENO3, PRKAG3, DUSP13B, TNNT3, PROB1, JPH1,
LBX1, RYR1, MYL11, TNNC2, CHRNB1, CACNG1, TRDN, BIN1, KCNA7, ANKRD39, KLHL40, PCNT, RAD23A, MAPK12, FEM1A, PHKG1, CKM, DUSP29, CASQ1, TMEM38A, TMOD4, IP6K3, MYBPC2, TAF12-DT, ASB5,
OBSCN, FHL3, UTP11, TNNI1, RNF123, POPDC3, DCAF6, KLHL41, CAV3, LINC01372, RPUSD4, CACNA1S, TPM3, TRIM54, RASA4B, MYOT, PRSS56, TMEM233, CACNB1, MYLK2, ASB2, RTN2, LINGO4, BEST3, SLC29A2,
LINC01563, KLHL30, ACTA1, PGM1, ADSL, IDI2, PITX3, ADSS1, AIMP2, SCN4A, ENDOG, SLC8A3, ATP2A1-AS1, MACROD1, CUTC, MYPN, P2RX6, UBAC1, EYA4, HJV, NT5C1A, PRECSIT, MRLN, MYOG, MYO18A,
CAND2, RPL3L, TBX15, CCDC43, SIX4, SPTB, MYO18B, OPTN, TMEM11, CA3, ATP2A1, CAP2, ASB8, SH3BGR, OSBPL11, PCBD2, KPNA1, CAPN3, PGPEP1L, USP13, PFKM, UBE2D4, KPNA3, CUL5, MRPS18A,
SIX1, MIR1-1HG, RPP25L, LRRC38, CHRND, PHKA1, MYBPC1, ECPAS, RASA4, KEAP1, C19orf47, TEAD4, RPP14, COQ8A, CDNF, PTGES3L, MRPL14, CAVIN4, ALPK3, TTN, ART1, MTLN, ASB10, CTDNEP1, YIPF7,
FXR1, UBR3, PDCD2L, CCDC28B, VHRT, BTBD1, PRKCQ, LRRC20, DNASE1L1, MAMSTR, EMC6, RNFT1-DT, ABLIM2, ASB16, PRKAR2A, LMOD3, ITIH6, SLN, AMPD1, KPNA4, CHRNA10, LRRC47, CLCN1, CYB5R1, GYS1,
NIPSNAP2, PAX7, TMEM201, PLCD4, LINC02308, TRIM52-AS1, PACSIN3, P2RY2, CUL4A, SAR1B, POPDC1-AS1, CMYA5, SRPK3, UBE3A, MSS51, GNPAT, OGFOD1, PHTF2, USO1, FASTKD5, VGLL2, MRPL23-AS1, ZYG11B, HEXIM2, NAA50,
KLHL33, SNORA31B, HIF1AN, PDLIM3, KBTBD12, PPTC7, TRPT1, SYNC, SEMA6C, NEB, SAMM50, FTCDNL1, EGLN1, TBX1, APOBEC2, SLC22A5, FKBP3, C10orf71, MYF5, RWDD2B, CHAF1B, E2F6, BRF2, SLC36A2, CACNA2D1,
TMEM38B, MNAT1, NAA30, SMTNL1, DDX19A, PRPH2, CHRNG, ZC3HC1, MYADML2, FBP2, C22orf39, GRSF1, HYAL4, GAMT, PSMC1, PLAA, QRSL1, TCEA3, NRAP, ANO5, ANKRD2, RBM24, USP38, SOX9-AS1, GMPR,
CHCHD3, CLTCL1, DUSP26, PERM1, EPM2A, PHKB, MIOS, UBFD1, CLIP1, CHMP1B, ACTN3, FBXO10, WWP1, EIF2B3, STK25, SNORD116-12, CHRNA1, SGCA, COX10, TADA2B, AGL, CFAP61, ATP1B4, HOXC10, TMEM143,
CLIC5, BCL2L13, LRRC2, MYOZ3, PDE4D, SCHIP1, MYOM3, NEDD4, UCP3, HOXC9, EIF4E2, UQCC6, RAB12, MYL6B, PSMD7, EIF3J, KLHL34, PLPP7, COPS3, MKNK2, ZNF41, PHYH, TXLNB, ILRUN, LINC02541

Transcription factor: MYOD1 (myogenic differentiation 1)
